cerebral cortex
Rattus norvegicus, TISSUES (Jensen lab), knowledge channel; confidence from 1 to 5

The surface layer of gray matter of the cerebrum that functions chiefly in coordination of sensory and motor information.

Identifier: BTO:0000233
Parent terms: part of cerebral hemisphere
Child terms with annotated genes: basal ganglion (7); cerebral lobe (46)
Aspect: BrendaTissueOBO

Genes annotated directly: confidence 4, UniProtKB-RC (29):
- Ap3m2 (adaptor related protein complex 3 subunit mu 2)
- Cnr1 (cannabinoid receptor 1)
- Dpf1 (double PHD fingers 1)
- Edf1 (endothelial differentiation-related factor 1)
- Gabbr1 (gamma-aminobutyric acid type B receptor subunit 1)
- Gabbr2 (gamma-aminobutyric acid type B receptor subunit 2)
- Gnaq (G protein subunit alpha q)
- Gpr6 (G protein-coupled receptor 6)
- Gria2 (glutamate ionotropic receptor AMPA type subunit 2)
- Gria3 (glutamate ionotropic receptor AMPA type subunit 3)
- Gucy1b1 (guanylate cyclase 1 soluble subunit beta 1)
- Kalrn (kalirin, RhoGEF kinase)
- Kcna6 (potassium voltage-gated channel subfamily A member 6)
- Kcnab1 (potassium voltage-gated channel subfamily A regulatory beta subunit 1)
- Kcnab2 (potassium voltage-gated channel subfamily A regulatory beta subunit 2)
- Kcnab3 (potassium voltage-gated channel subfamily A regulatory beta subunit 3)
- Kcng2 (potassium voltage-gated channel modifier subfamily G member 2)
- Kcnh2 (potassium voltage-gated channel subfamily H member 2)
- Kcnh3 (potassium voltage-gated channel subfamily H member 3)
- Kcnh4 (potassium voltage-gated channel subfamily H member 4)
- Kcnh8 (potassium voltage-gated channel subfamily H member 8)
- Mapk3 (mitogen activated protein kinase 3)
- Ntrk3 (neurotrophic receptor tyrosine kinase 3)
- Sdhb (succinate dehydrogenase complex iron sulfur subunit B)
- St18 (ST18 C2H2C-type zinc finger transcription factor)
- Stxbp1 (syntaxin binding protein 1)
- Tle3 (TLE family member 3, transcriptional corepressor)
- Vip (vasoactive intestinal peptide)
- Vipr2 (vasoactive intestinal peptide receptor 2)

Further genes annotated to more specific terms (47):
Actn1 Adora2a Adra1d Arc Atn1 Cabin1 Ccnh Cdc42 Celf2 Cep104 Cyp7b1 Drd1 Gad2 Grip1 Grip2 Hrh3 Kcnd3 Kcnv1 Lsamp Mc5r Mpped2 Nptx2 Nr4a3 Nrn1 Oprl1
Pcdh8 Pde4b Pip5k1c Plppr2 Ptk2b Rffl Rgs8 Rnf34 Rps27 Scaf1 Scaf4 Scaf8 Sh2b2 Shank2 Slc1a1 Syngap1 Synpo Tle4 Tle5 Tmem158 Uhmk1-2 Vdac2
